Disease: autosomal dominant intellectual developmental disorder 71 with behavioral abnormalities
Species: Rattus norvegicus
Database: Rat Genome Database disease ontology annotations
Description: An autosomal dominant intellectual developmental disorder characterized by global developmental delay with hypotonia, speech delay, and variably impaired cognitive development that has material basis in heterozygous mutation in the RFX7 gene on chromosome 15q21.
Identifier: DOID:0061044
Synonyms: autosomal dominant intellectual developmental disorder 71; MRD71
Parent terms: is a autosomal dominant intellectual developmental disorder
Evidence codes: ISO sequence orthology

Genes annotated directly (1):
- Rfx7 (regulatory factor X, 7): ISO from OMIM; ISO from ClinVar PMID:25741868
